Organism: Homo sapiens
Source: Alliance of Genome Resources disease annotations
Evidence codes: IEA electronic annotation; IEP expression pattern

Associated genes (3):
- TLR4 (toll like receptor 4): marker via orthology, IEA based on Tlr4 (Rno)
- TLR9 (toll like receptor 9): marker via orthology, IEA based on Tlr9 (Rno)
- CCL4 (C-C motif chemokine ligand 4): marker, IEP PMID:16250882

Disease: mastitis
A breast disease characterized by painful infection of the breast tissue.
Identifier: DOID:10690
Synonyms: breast inflammation; inflammatory breast disease; inflammatory disease of breast
Parent terms: is a breast disease; is a Puerperal Disorders
